Gene set: superficial stratum of TPaA
Species: Mus musculus
Database: Enrichr library Allen Brain Atlas
Set type: genes expressed above or below the brain average in a brain structure
Resource: http://www.brain-map.org/

Up-regulated or higher (301):
Mtmr10, Itgal, Ucp2, Slc25a24, Ly86, Dppa4, ZNF226, Rnase4, Ikzf1, Fgd6, Vash2, Cwc15, Slc47a1, Aldh1l2, Tmem101, Lmo1, Or10v1, Serp1, Tap1, Cd38, Polr2c, Lmbr1l, Otp, Myl12b, Slc38a11,
Card11, Cnot6, Ntrk1, Hsd17b2, Chst3, Dhrs7c, Emp3, Fezf1, Mpg, Atp7b, Amhr2, Boll, C10ORF10, Slc6a18, Trh, Gsta3, Wdpcp, Cldn22, Zscan10, Ggt1, Ifrd2, Mlana, Ttll3, Stat5b, Dpm3,
Fcgr2b, Cd74, Hfm1, Hemgn, Ddit4l, Tigd2, Upp2, Acot12, Macrod1, Tex28, Cd5, Jarid2, Bcl2l10, Zcrb1, Nek5, Tmem219, Smpd2, Cd53, Amacr, Nanos1, Txnrd2, Dpagt1, Rubcnl, Sox17, Itgb7,
Adrb2, Icos, Plscr1, Snip1, Heatr6, Zfp42, Gmds, Atg10, Cd93, Rbmx2, Stambpl1, Tnfrsf17, Papolb, Armcx3, Pcdhb2, Ccnb1, Pacrgl, Nlrc3, Mmp3, HIST1H2BI, Ccrl2, Accs, Icam4, Slc44a4, Zfp341,
Muc13, Kiss1r, Actbl2, Gbp4, Ern1, Lgals4, Emg1, Lrrc42, Cd209a, Cln3, Gnmt, Scara5, Cav1, Dusp23, Slc2a5, Arg1, Cct6b, Nudt1, Lsm2, Hnf4a, Slc22a12, Tmprss11d, Nipsnap3a, Pard6g, Gtf3c5,
Baiap2l1, Nog, Carf, Ube2l6, Dnajc5g, SLC22A24, Frg1, Cd226, Eaf2, Haus4, Slc13a1, Pdgfd, Rps13, Bpifa2, Klkb1, Prpsap1, Shroom1, Pnpla2, Slc67a1, Senp1, Dcaf17, Aspn, Slc24a1, Tasp1, Nfu1,
Lad1, Fbxw10, Slc25a32, Dcxr, Gpatch2, Cripto, Immp2l, Insl5, C6ORF211, LOC81691, D2hgdh, Pde6a, Mcm4, Qpct, Rtkn2, Iapp, Pcsk1, Cdk20, G6pc1, Nadsyn1, Cd320, Wbp4, Slc25a34, Ifit2, Tlr6,
Mgat1, Cgn, Adm, G3bp1, Camp, Kcnj16, Rwdd2b, Nr1h3, Aif1l, Mfng, Tmem176a, Degs2, Abcg2, Dnase2a, Rasip1, Pof1b, Rpap2, Pah, Nat1, Trib3, Sh3tc2, Arf6, Dennd10, Tmem217, Enpp3,
Zdhhc11, Ccnb3, Cmtm8, Ube2t, Pmch, Ahsg, Bmp10, Zswim3, Akr1b10, Reg4, Pip, REG1A, Oxt, Creb3l2, Lpar6, Tek, C6ORF165, Cd200r1, Magt1, Grap2, Ralgps2, Skic3, Dusp19, Hacl1, Cyp26a1,
Fign, Steap3, Lgals2, Krt14, Slc5a11, Cdcp1, Tmem38b, Enox2, Aox1, Ung, Crip1, Rabl3, Slc5a2, Tes, Pafah2, Nupr1, Pigf, C19ORF25, ZNF334, Vwa1, Tmed1, Igbp1, Eng, Nfkbid, Myl6b,
Arl6, Htr3b, Rab39a, Btn1a1, Slc4a1, Bnipl, Cdk15, Lap3, Hlcs, Avp, Scp2, Uhrf1, Lair1, Btc, Cxcl13, ZNF705A, Plpp2, Mustn1, Pik3c2a, Nudcd2, KIAA0355, Aqp7, Crtap, Ermp1, Cuzd1,
Prss23, Sft2d2, Cpvl, Rhebl1, Ifit1bl2, Ocm, Ifi35, Bloc1s3, Cep192, Art4, Fzd6, Adh7, Spata9, Klk10, Cmtm7, Ints9, Zxdc, Matn1, Cpa1, Slc17a2, C2, Pdia2, Sass6, Efhd1, Trim50,
Dcbld1

Down-regulated or lower (300):
Hspbp1, Psme3, Sowahb, Coxfa4, Fbxo11, Ints11, Sae1, Lrrc52, Immt, Fbxl17, Mthfd2l, Appl1, Ntng2, Insl6, Smndc1, Fibcd1, Kif3c, Skic8, Dyrk1a, C15ORF59, Bag5, Rab11fip5, Jrkl, Lmf1, Slc35e3,
Yif1a, Sdcbp, Pdhx, P2rx4, C11ORF95, Aco2, Ddit3, Pcgf3, Dalrd3, Ksr1, Ccar1, Mthfsd, Stxbp5l, Aggf1, Sybu, Napg, Gfod1, Ube4b, Pcnx2, Col27a1, Nat8l, Rusc2, Dstn, Snn, Eif2s2,
Nup153, Suclg1, Ing3, Lrrc59, Pcm1, Tomm22, Dcaf8, Pygo1, C4ORF46, Ccdc92, Zfp609, Lrrcc1, Neu1, Ckap5, Npat, Etfb, KIAA1614, Dnaja2, Fam193a, Plaa, Zmat3, Fsip2, Cyth3, Krt222, Rnmt,
Kctd3, Larp4, C11ORF87, C9ORF40, Gatad2b, Inhbb, Adam15, Hmbs, Wdtc1, Lrrc4, Psmc2, Grsf1, Oit3, Vps13b, Mapk13, Ppil1, Faah, Rnf103, Tom1l2, Mark1, Cog6, Ebag9, Rhobtb2, Drc7, Osgepl1,
Ncbp2, Bin3, Fam168b, Psmc1, Clint1, Cops5, Mgat5b, Aknad1, Serac1, Mapk8, Ccdc159, Mapk1ip1l, Dnajb14, Mbd2, Ralgapa2, Coro2b, Nek1, Rabep1, Ppp4r4, Kifap3, Pabpc5, Hnrnpul2, Cops3, Urgcp, Pgam1,
Ccdc66, Tmem184c, Hacd4, Aard, Orai2, Rabgap1, Trim3, Bmal1, Inpp4a, Adrm1, C4ORF50, Crkl, Irs2, C9ORF3, Bsdc1, Ugcg, Vax2, Lama3, Slc7a8, Fyttd1, Ankrd52, Eif4e2, Ola1, Trim8, Sik3,
Nsd3, Snx27, Snx10, Sucla2, Zup1, Miga1, Mtor, Nav1, Tet2, Rims1, Snapc3, Npvf, Tbc1d19, Zfp382, Vps26c, Ptgfrn, Bbx, Ncor2, Elp1, Zfp652, Kcnq2, Zc3h7b, Zkscan6, Clstn2, Ctla4,
Pmm1, Ifngr1, Rtf1, Sgpl1, Tufm, Klhl9, Fmo4, Ehd3, Cct3, Ypel4, Fastkd1, Rrm1, Raph1, Tyw2, Gbf1, Tbc1d7, Shisal2b, Col5a3, Fam8a1, Tesk1, Exoc5, Ring1, Wbp2, Srpk2, Sv2b,
Grb14, Tlnrd1, Cdh22, Atp5f1c, Gga3, Trak1, Gspt1, Megf9, Ehmt1, Cttnbp2nl, Pfn1, Syce3, Itch, C3ORF67, Igf2r, Psmc3, Gadd45a, Yipf1, C17ORF62, Pank4, H1f0, Enpp5, Acat2, Pmpca, Shroom2,
Mlx, Golga1, Wdr33, Smchd1, Pip4k2b, Acadm, Med24, Adgrg4, Snx32, Dmac2l, Hdhd2, Zbtb4, Cdk16, Cyrib, Rictor, Mid1, Cibar1, Dhx36, Septin5, Dand5, Agbl4, Katnb1, Dnase1l1, Atp13a3, Mgat3,
Znhit6, Asb13, Ctdp1, Pias3, Efcab6, Rhot1, Stox2, Ruvbl1, Mtrex, Zfp2, Gpatch8, Dld, Zfp462, Dync1li2, D5Ertd579e, Tlk1, C3ORF17, Ralgapb, Arl6ip4, Rbfox2, Tardbp, Rufy1, Vps25, Rwdd1, Exoc4,
Eif1ax, Cxxc1, Snx29, Bltp3b, Nr1d2, Nfe2l1, Spire1, Tmem25, Plxna3, Mrpl17, Ttc19, C6ORF106, Dctn3, Zbtb16, Cd34, Smg1, Gpr158, Pdap1, Atp6v0a1, Tmem150c, Chm, Mfsd12, Kif5c, 2510039O18Rik, Rbm5
